Gene list: CTCF_K562_hg19_2 (part 3 of 3)
Species: Homo sapiens
Database: Harmonizome dataset ENCODE Transcription Factor Binding Site Profiles
Set type: transcription factor binding site profile
Association: gene-transcription factor binding site profile associations by binding of transcription factor near transcription start site of gene in cell line
Measurement: transcription factor DNA-binding by ChIP-seq

Genes, continued:
PSMD8, PSMD9, PSMF1, PSMG2, PSMG3, PSMG4, PSORS1C2, PSRC1, PSTK, PSTPIP2, PTBP1, PTBP3, PTCD2, PTDSS2, PTEN, PTGDR2, PTGDS, PTGER1, PTGER3, PTGER4, PTGES2, PTGIR, PTGR1, PTH2, PTH2R,
PTHLH, PTK2, PTK6, PTMA, PTMS, PTP4A2, PTPA, PTPN1, PTPN11, PTPN18, PTPN6, PTPN7, PTPN9, PTPRA, PTPRCAP, PTPRD, PTPRE, PTPRF, PTPRJ, PTPRK, PTPRM, PTPRN2, PTPRS, PTPRT, PTPRU,
PTRHD1, PTTG1IP, PUDP, PUM2, PURA, PUS7, PUS7L, PUSL1, PVRIG, PWP2, PWWP2B, PXK, PXN, PXT1, PXYLP1, PYCARD, PYCR2, PYCR3, PYGB, PYGO2, PYM1, PYROXD1, QDPR, QPCTL, QRFP,
QRICH1, QSER1, QSOX1, QTGAL, QTMAN, QTRT1, R3HCC1, R3HDM1, R3HDM4, RAB11A, RAB11FIP2, RAB11FIP3, RAB12, RAB13, RAB14, RAB18, RAB1A, RAB1B, RAB21, RAB23, RAB24, RAB26, RAB27A, RAB2B, RAB31,
RAB32, RAB33B, RAB34, RAB3A, RAB3B, RAB3IL1, RAB3IP, RAB40C, RAB43, RAB4A, RAB5IF, RAB6A, RAB8A, RABAC1, RABGEF1, RABGGTA, RABIF, RABL2A, RABL6, RAC1, RAC3, RAD1, RAD21L1, RAD50, RAD51D,
RAD51L3-RFFL, RAD52, RAD54B, RAD54L, RADIL, RAET1E, RAET1K, RAI1, RAI14, RAI2, RALB, RALBP1, RALGAPA1, RALGAPB, RALGDS, RALGPS2, RAMP1, RAN, RANBP1, RANBP10, RANBP9, RAP1B, RAP1GAP, RAP2C, RAPGEF3,
RAPGEF6, RARG, RARS1, RASA2, RASA4, RASA4CP, RASAL1, RASAL2, RASD1, RASGEF1A, RASGEF1C, RASGRP1, RASGRP2, RASIP1, RASL11A, RASL11B, RASSF3, RASSF5, RASSF6, RASSF7, RASSF8, RAVER1, RAVER2, RAX, RBBP5,
RBBP6, RBCK1, RBFA, RBIS, RBL1, RBM10, RBM15, RBM15B, RBM17, RBM18, RBM19, RBM22, RBM3, RBM34, RBM38, RBM39, RBM4, RBM43, RBM45, RBM48, RBM4B, RBM7, RBM8A, RBP3, RBPJ,
RBPJL, RCAN2, RCC2, RCCD1, RCN2, RCOR1, RCOR2, RCOR3, RCVRN, RD3, RDH10, RDH5, RDX, REDIC1, REEP2, REEP3, REEP4, REEP5, REEP6, REL, RELCH, RELL2, RELN, RELT, REPS1,
REPS2, RER1, RERE, RERG, RESF1, REST, RET, RETREG2, RETREG3, REV1, REX1BD, REXO1, REXO2, REXO4, RFC2, RFESD, RFFL, RFK, RFT1, RFX1, RFX7, RGCC, RGL2, RGMA, RGMB,
RGPD5, RGPD6, RGPD8, RGS10, RGS9, RHBDD2, RHBDF1, RHBDL1, RHCG, RHEB, RHEBL1, RHOBTB3, RHOC, RHOF, RHOG, RHOQ, RHOT1, RHOT2, RHOU, RHOV, RHPN2, RIC8A, RIC8B, RICTOR, RIDA,
RIF1, RILP, RILPL1, RIMBP3, RIMBP3B, RIMBP3C, RIMS3, RIN1, RINL, RINT1, RIOK1, RIOX2, RIPOR1, RIPOR3, RIT1, RLF, RMC1, RMDN1, RMI1, RMRP, RNASE1, RNASE7, RNASEH2A, RNASEH2B, RNASEH2C,
RND2, RND3, RNF10, RNF115, RNF123, RNF126, RNF139, RNF141, RNF144A, RNF146, RNF150, RNF152, RNF166, RNF170, RNF187, RNF2, RNF207, RNF213, RNF214, RNF215, RNF216, RNF216P1, RNF217-AS1, RNF224, RNF24,
RNF34, RNF39, RNF43, RNF7, RNGTT, RNH1, RNLS, RNMT, RNPEP, RNPEPL1, RNU11, RNU12, RNU5D-1, RNU5E-1, RO60, ROBO2, ROBO3, ROGDI, ROM1, ROMO1, ROR1, ROR2, RORC, RP9, RP9P,
RPAP3, RPGR, RPIA, RPL10, RPL10A, RPL10L, RPL11, RPL13, RPL13A, RPL13AP3, RPL13AP5, RPL15, RPL18, RPL18A, RPL23A, RPL23AP7, RPL23AP82, RPL26, RPL26L1, RPL27, RPL28, RPL3, RPL32, RPL32P3, RPL35,
RPL36, RPL36A, RPL36A-HNRNPH2, RPL36AL, RPL38, RPL39, RPL39L, RPL41, RPL5, RPL7, RPL7A, RPLP0, RPLP2, RPN2, RPP14, RPP25, RPP25L, RPP30, RPP40, RPRM, RPRML, RPS10, RPS10-NUDT3, RPS14, RPS15,
RPS17, RPS19, RPS19BP1, RPS2, RPS20, RPS25, RPS26, RPS28, RPS29, RPS3A, RPS4X, RPS5, RPS6KA1, RPS6KA4, RPS6KA5, RPSA, RPUSD1, RRAD, RRAGA, RRAGB, RRBP1, RREB1, RRM2, RRN3P3, RRP1,
RRP12, RRP1B, RRP8, RRP9, RRS1, RSAD1, RSBN1, RSBN1L, RSF1, RSKR, RSL24D1, RSPH14, RSPH3, RSPH4A, RSPH6A, RSRP1, RTBDN, RTKN, RTL10, RTL8A, RTL9, RTN2, RTN3, RTN4, RTN4R,
RTN4RL1, RTN4RL2, RTP3, RUBCN, RUFY2, RUFY4, RUMY1, RUMY2, RUMY4, RUNDC1, RUNDC3A, RUSC1-AS1, RUSC2, RUVBL2, RWDD1, RWDD3, RWDD4, RXFP3, RXRA, RYBP, RYR3, S100A1, S100A14, S100A3, S100Z,
S1PR2, S1PR5, SAA3P, SAAL1, SAC3D1, SACK1D, SACK1H, SAE1, SAGE1, SAMD1, SAMD10, SAMD11, SAMD15, SAMD3, SAMD4A, SAMD4B, SAMD5, SAMD8, SAMM50, SANBR, SAP130, SAPCD2, SAR1B, SARAF, SARM1,
SARS2, SART3, SAT1, SATB2, SATL1, SAXO4, SAXO5, SBDS, SBDSP1, SBF1, SBK2, SCAF11, SCAF4, SCAF8, SCAI, SCAMP1, SCAND1, SCAP, SCARA5, SCARB1, SCARF2, SCARNA16, SCARNA2, SCGB1C1, SCGB2A1,
SCGB2A2, SCML2, SCN3B, SCN5A, SCN8A, SCN9A, SCNN1A, SCNN1G, SCO1, SCO2, SCRIB, SCRN2, SDC1, SDC2, SDF2, SDF2L1, SDF4, SDHA, SDHAF1, SDHAF2, SDHAF3, SDHAP1, SDHAP2, SDHAP3, SDHC,
SDHD, SDK1, SDK2, SEC13, SEC14L1, SEC22C, SEC24B, SEC24B-AS1, SEC24D, SEC31B, SEC61A2, SEC62, SECISBP2, SECISBP2L, SECTM1, SELENOM, SELENOS, SELENOT, SELENOV, SELL, SEMA3C, SEMA3F, SEMA3G, SEMA4B, SEMA4C,
SEMA5A, SEMA5B, SEMA6A, SEMA6B, SEMA7A, SENP3, SENP3-EIF4A1, SEPHS1, SEPHS2, SEPT5-GP1BB, SEPTIN1, SEPTIN12, SEPTIN14P20, SEPTIN2, SEPTIN4, SEPTIN5, SEPTIN7, SEPTIN7P2, SEPTIN7P9, SEPTIN9, SERF2, SERGEF, SERHL2, SERINC4, SERPINB1,
SERPINB9, SERPIND1, SERPINE1, SERPINI1, SERTAD1, SERTAD2, SERTAD3, SESN1, SETBP1, SETD1A, SETD1B, SETD2, SETD6, SETDB1, SETDB2, SEZ6L2, SF3A2, SF3A3, SFI1, SFMBT1, SFMBT2, SFN, SFPQ, SFR1, SFRP4,
SFT2D3, SFTPA1, SFTPA2, SFXN2, SFXN5, SGCE, SGF29, SGMS1, SGPL1, SGPP1, SGSH, SGSM1, SGSM2, SGTA, SH2B1, SH2B3, SH2D3A, SH2D4A, SH2D4B, SH2D5, SH2D6, SH3BGR, SH3BGRL3, SH3BP5L, SH3GL1,
SH3GL3, SH3GLB1, SH3GLB2, SH3KBP1, SH3PXD2B, SH3RF1, SH3RF3, SHARPIN, SHB, SHBG, SHOC2, SHROOM1, SIAH2, SIGLECL1, SIK1, SIK2, SIK3, SIPA1, SIRAL2, SIRT1, SIRT3, SIRT4, SIRT5, SIVA1, SIX1,
SIX5, SKI, SKIC3, SKIC8, SKIL, SKP1, SLAIN2, SLC10A3, SLC10A4, SLC11A2, SLC12A2, SLC12A4, SLC12A5, SLC12A9, SLC13A5, SLC14A1, SLC14A2, SLC15A4, SLC16A1, SLC16A14, SLC16A6, SLC16A9, SLC17A5, SLC17A7, SLC18A1,
SLC18B1, SLC19A1, SLC19A2, SLC1A4, SLC1A5, SLC20A1, SLC22A11, SLC22A17, SLC22A23, SLC22A4, SLC22A8, SLC23A3, SLC24A3, SLC25A1, SLC25A10, SLC25A15, SLC25A16, SLC25A17, SLC25A18, SLC25A19, SLC25A22, SLC25A23, SLC25A24, SLC25A33, SLC25A37,
SLC25A38, SLC25A4, SLC25A42, SLC25A44, SLC25A45, SLC25A48, SLC25A5, SLC25A5-AS1, SLC25A51, SLC26A1, SLC26A11, SLC26A2, SLC26A5, SLC26A6, SLC27A1, SLC27A2, SLC27A4, SLC27A5, SLC28A2, SLC29A1, SLC29A3, SLC2A1, SLC2A11, SLC2A13, SLC2A4,
SLC2A4RG, SLC2A8, SLC30A1, SLC30A10, SLC30A2, SLC30A3, SLC30A4, SLC30A5, SLC30A9, SLC31A2, SLC32A1, SLC33A1, SLC33A2, SLC34A1, SLC35A3, SLC35B1, SLC35B2, SLC35B4, SLC35C1, SLC35E1, SLC35E2A, SLC35E2B, SLC35E4, SLC35F1, SLC35F2,
SLC35F3, SLC35G1, SLC35G2, SLC35G6, SLC36A1, SLC37A3, SLC37A4, SLC38A10, SLC38A2, SLC38A4, SLC38A5, SLC39A1, SLC39A13, SLC39A14, SLC39A8, SLC43A2, SLC44A1, SLC44A2, SLC46A3, SLC48A1, SLC49A3, SLC4A1, SLC4A1AP, SLC4A2, SLC4A3,
SLC4A8, SLC4A9, SLC50A1, SLC52A2, SLC52A3, SLC5A10, SLC5A3, SLC5A5, SLC60A2, SLC61A1, SLC66A1, SLC66A3, SLC67A1, SLC6A1, SLC6A10P, SLC6A17, SLC6A6, SLC6A8, SLC6A9, SLC75A1, SLC7A1, SLC7A6, SLC7A7, SLC7A9, SLC9A1,
SLC9A2, SLC9A3, SLC9A3-OT1, SLC9A4, SLC9A5, SLC9A7, SLC9A8, SLCO3A1, SLCO4A1, SLFN12L, SLFN5, SLFNL1, SLIRP, SLIRP-OT1, SLIT3, SLITRK5, SLTM, SLX1A, SLX1A-SULT1A3, SLX1B, SLX1B-SULT1A4, SLX9, SMA4, SMAD2, SMAD4,
SMAD7, SMAGP, SMAP1, SMARCC1, SMARCC2, SMARCD1, SMARCD2, SMCO4, SMCP, SMG1, SMG5, SMG7, SMG7-AS1, SMIM11, SMIM12, SMIM13, SMIM14, SMIM29, SMIM3, SMIM45, SMIM5, SMIM7, SMIM8, SMNDC1, SMPD2,
SMPD4, SMPDL3A, SMS, SMTN, SMTNL2, SMUG1, SMURF1, SMYD3, SMYD5, SNAI1, SNAI2, SNAI3, SNAP29, SNAPC2, SNAPC4, SNAPC5, SNAPIN, SNAR-A1, SNAR-A10, SNAR-A11, SNAR-A12, SNAR-A13, SNAR-A14, SNAR-A2, SNAR-A3,
SNAR-A4, SNAR-A5, SNAR-A6, SNAR-A7, SNAR-A8, SNAR-A9, SNAR-B1, SNAR-B2, SNAR-C1, SNAR-C2, SNAR-C3, SNAR-C4, SNAR-C5, SNAR-D, SNAR-F, SNAR-G1, SNAR-G2, SNAR-H, SNAR-I, SNCB, SNHG11, SNHG12, SNHG20, SNHG32, SNHG4,
SNHG7, SNHG9, SNORA10, SNORA13, SNORA14A, SNORA16A, SNORA17A, SNORA17B, SNORA24, SNORA44, SNORA52, SNORA6, SNORA60, SNORA61, SNORA64, SNORA70, SNORA71D, SNORA71E, SNORA78, SNORA7A, SNORA80B, SNORA84, SNORD115-15, SNORD115-20, SNORD115-21,
SNORD115-22, SNORD115-47, SNORD115-48, SNORD115-7, SNORD115-8, SNORD124, SNORD12C, SNORD139, SNORD15A, SNORD1C, SNORD24, SNORD32A, SNORD33, SNORD34, SNORD35A, SNORD36A, SNORD36C, SNORD42B, SNORD43, SNORD48, SNORD4A, SNORD54, SNORD60, SNORD68, SNORD83A,
SNPH, SNRK, SNRNP35, SNRNP40, SNRPC, SNRPD1, SNRPD2, SNRPE, SNRPG, SNTA1, SNU13, SNUPN, SNW1, SNX10, SNX13, SNX14, SNX15, SNX17, SNX18, SNX19, SNX24, SNX25, SNX29P1, SNX3, SNX33,
SNX9, SOAT1, SOCS1, SOCS2, SOCS3, SOCS5, SOD1, SOD3, SOFU1, SOHLH2, SORCS2, SORCS3, SORD, SORL1, SORT1, SOS1, SOST, SOWAHD, SOX10, SOX12, SOX13, SOX17, SOX18, SOX21, SP1,
SP4, SP5, SP9, SPACDR, SPAG1, SPAG4, SPAG7, SPAG8, SPART-AS1, SPAST, SPATA2, SPATA20, SPATA24, SPATA25, SPATA2L, SPATA31A1, SPATA31A3, SPATA31A5, SPATA31A6, SPATA31A7, SPATA31C1, SPATA31C2, SPATA31E1, SPATC1L, SPATS2,
SPC24, SPDYE2, SPDYE2B, SPDYE6, SPECC1, SPECC1L, SPEF1, SPEF2, SPEG, SPEN, SPEN-AS1, SPG11, SPG7, SPHK1, SPHK2, SPI1, SPIDR, SPIN1, SPIN2A, SPIN2B, SPINK2, SPMIP4, SPMIP8, SPN, SPNS1,
SPO11, SPOCD1, SPOCK1, SPOPL, SPOUT1, SPP1, SPPL2A, SPPL3, SPR, SPRED1, SPRY1, SPRY2, SPRY4, SPRYD4, SPRYD7, SPSB1, SPSB2, SPSB3, SPTAN1, SPTB, SPTBN5, SQSTM1, SRA1, SRBD1, SRC,
SRCIN1, SRD5A1, SRD5A3, SRF, SRGAP1, SRGAP2B, SRGAP3, SRM, SRP54, SRP9, SRPK1, SRPK2, SRPK3, SRPRB, SRPX, SRRM1, SRRM3, SRRM4, SRRT, SRSF10, SRSF2, SRSF3, SRSF4, SRSF8, SRSF9,
SRXN1, SS18, SS18L1, SSBP1, SSBP3, SSBP4, SSH2, SSNA1, SSR4, SSTR5, SSU72, SSX2IP, SSX5, ST3GAL2, ST3GAL5, ST6GAL1, ST6GALNAC4, ST6GALNAC5, ST8SIA1, ST8SIA5, ST8SIA6, STAG1, STAG2, STAG3L1, STAG3L2,
STAG3L3, STAG3L4, STAM2, STAR, STARD10, STARD13, STARD3, STARD3NL, STARD7, STARD8, STAT1, STAT5A, STAT6, STAU2, STEAP1, STEAP1B, STEAP2, STEAP3, STIM1, STIM2, STING1, STIP1, STK10, STK11, STK17A,
STK17B, STK24, STK25, STK26, STK32B, STK4, STMN1, STMP1, STN1, STOML1, STOML2, STON1, STON1-GTF2A1L, STOX1, STPG1, STPG2, STRA13, STRA8, STRADB, STRBP, STRIP2, STT3B, STUB1, STUM, STX10,
STX11, STX16, STX16-NPEPL1, STX1A, STX1B, STX2, STX3, STX8, STXBP1, STXBP2, STXBP3, STXBP4, STYK1, STYXL1, SUB1, SUCO, SUDS3, SUFU, SUGCT, SUGP1, SUGP2, SUGT1, SULF2, SULT1A2, SUMF2,
SUMO2, SUMO3, SUN5, SUOX, SUPT3H, SUPT4H1, SUPT6H, SUPT7L, SURF1, SURF2, SURF6, SUSD1, SUSD2, SUSD4, SUV39H2, SUZ12P1, SV2B, SVIL, SVIP, SYCE3, SYCP2, SYCP2L, SYDE2, SYMPK, SYN1,
SYN3, SYNE2, SYNGAP1, SYNGR1, SYNGR2, SYNGR3, SYNJ2, SYNM, SYNRG, SYP, SYPL1, SYPL2, SYS1, SYS1-DBNDD2, SYT12, SYT17, SYT7, SYT8, SYTL2, SYTL4, SZRD1, TAB1, TAB2, TACR1, TADA1,
TADA2B, TAF10, TAF12, TAF15, TAF1B, TAF1C, TAF3, TAF5, TAF6L, TAF7, TAFA3, TAGLN, TAGLN2, TALDO1, TAMM41, TANGO2, TANGO6, TARBP1, TARBP2, TARS3, TAS1R1, TASOR2, TATDN1, TATDN2, TATDN3,
TBC1D10A, TBC1D10B, TBC1D14, TBC1D16, TBC1D2, TBC1D20, TBC1D21, TBC1D22B, TBC1D24, TBC1D25, TBC1D2B, TBC1D3B, TBC1D3C, TBC1D3F, TBC1D3H, TBC1D4, TBC1D8, TBC1D9B, TBCA, TBCB, TBCC, TBCE, TBK1, TBL2, TBL3,
TBPL1, TBPL2, TBX1, TBX10, TBX18, TBX21, TBX3, TBX6, TCAF1, TCAF2, TCAM1P, TCAP, TCEA2, TCEAL1, TCERG1, TCF12, TCF25, TCF3, TCF7L1, TCHP, TCIRG1, TCL1A, TCN2, TCP11, TCTN3,
TDG, TDP1, TDP2, TDRD12, TDRD3, TDRD5, TDRD7, TDRKH, TEAD2, TEAD3, TEAD4, TEC, TECPR1, TECTA, TEDC1, TEDDM1, TEF, TEKT2, TEKT4, TEKT4P2, TEKTIP1, TELO2, TEN1, TEN1-CDK3, TENT4A,
TENT5A, TENT5C, TERC, TERF2, TESC, TESK1, TEX11, TEX19, TEX22, TEX261, TEX264, TEX55, TFAM, TFAP2A, TFAP2C, TFAP4, TFE3, TFEB, TFG, TFR2, TGFA, TGFB1, TGFB2, TGFB3, TGFBI,
TGFBR1, TGFBRAP1, TGIF2, TGIF2-RAB5IF, TGM2, TGOLN2, TGS1, THADA, THAP11, THAP12, THAP2, THAP3, THAP7, THAP7-AS1, THAP8, THAP9, THBD, THBS1, THBS3, THEM4, THEM5, THEM6, THOC2, THOC3, THOC5,
THOC6, THRA, THRAP3, THRB, THUMPD1, THUMPD3, TICAM1, TICAM2, TIGD1, TIGD2, TIGD3, TIGD4, TIGD5, TIGD6, TIGD7, TIMCC, TIMELESS, TIMM21, TIMM22, TIMM23, TIMM29, TIMM44, TIMM50, TIMM8B, TIMP2,
TINF2, TIPARP, TIPARP-AS1, TIPE2, TIPRL, TJP1, TJP3, TK1, TK2, TLCD1, TLCD3B, TLCD4-RWDD3, TLCD5, TLE3, TLE4, TLE5, TLE6, TLK2, TLL2, TLN1, TLN2, TLR10, TLR3, TLR5, TLR6,
TM2D3, TM6SF1, TM7SF2, TM7SF3, TM9SF3, TMBIM1, TMBIM4, TMBIM6, TMC4, TMC6, TMC7, TMC8, TMCC2, TMCO1, TMCO4, TMCO6, TMED1, TMED3, TMED5, TMED8, TMEFF1, TMEM100, TMEM102, TMEM105, TMEM106C,
TMEM107, TMEM109, TMEM114, TMEM116, TMEM120A, TMEM120B, TMEM121, TMEM121B, TMEM123, TMEM127, TMEM131L, TMEM132A, TMEM132E, TMEM132E-DT, TMEM134, TMEM135, TMEM141, TMEM144, TMEM145, TMEM14A, TMEM150A, TMEM158, TMEM161A, TMEM161B, TMEM167B,
TMEM170A, TMEM175, TMEM179B, TMEM18, TMEM184A, TMEM185B, TMEM191A, TMEM191B, TMEM191C, TMEM192, TMEM198, TMEM200B, TMEM201, TMEM208, TMEM214, TMEM216, TMEM217, TMEM219, TMEM221, TMEM222, TMEM223, TMEM230, TMEM231, TMEM238, TMEM239,
TMEM242, TMEM243, TMEM245, TMEM250, TMEM253, TMEM255B, TMEM256, TMEM256-PLSCR3, TMEM259, TMEM260, TMEM266, TMEM267, TMEM268, TMEM272, TMEM31, TMEM33, TMEM35B, TMEM37, TMEM38A, TMEM39B, TMEM41A, TMEM41B, TMEM43, TMEM44, TMEM50A,
TMEM50B, TMEM51, TMEM51-AS1, TMEM52, TMEM54, TMEM60, TMEM63A, TMEM63B, TMEM64, TMEM65, TMEM68, TMEM70, TMEM74B, TMEM79, TMEM80, TMEM82, TMEM92, TMEM95, TMEM97, TMOD1, TMOD4, TMPO, TMPRSS13, TMPRSS9, TMSB10,
TMSB4X, TMT1B, TMTC2, TMTC4, TMUB1, TMX4, TNFAIP1, TNFAIP3, TNFAIP8, TNFAIP8L2-SCNM1, TNFRSF10A, TNFRSF10A-DT, TNFRSF10B, TNFRSF10C, TNFRSF10D, TNFRSF11A, TNFRSF12A, TNFRSF13C, TNFRSF14, TNFRSF18, TNFRSF1B, TNFRSF21, TNFRSF25, TNFRSF9, TNFSF12,
TNFSF12-TNFSF13, TNFSF13B, TNIK, TNIP2, TNK2, TNNI2, TNNT2, TNNT3, TNR, TNS1, TNS2, TOB2P1, TOLLIP, TOM1L1, TOMM20L, TOMM22, TOMM34, TOMM40, TOMM40L, TOMM6, TOMM7, TONSL, TOP2B, TOP3B, TOP6BL,
TOPORS, TOR1AIP1, TOR1B, TOR2A, TOR4A, TOX, TOX4, TP53, TP53BP1, TP53BP2, TP53I11, TP53I13, TP53I3, TP53INP2, TP53RK, TP53TG3, TP53TG3B, TP53TG3C, TP73, TPD52, TPD52L1, TPD52L2, TPGS1, TPGS2, TPH2,
TPI1, TPK1, TPM4, TPMT, TPP1, TPPP3, TPR, TPRA1, TPST1, TPT1, TPTE2P1, TPTE2P3, TPTE2P6, TPX2, TRA2B, TRABD2A, TRADD, TRAF2, TRAF4, TRAF6, TRAK2, TRAM1, TRAM2, TRAPPC1, TRAPPC10,
TRAPPC11, TRAPPC12, TRAPPC13, TRAPPC14, TRAPPC2L, TRAPPC3, TRAPPC4, TRAPPC5, TRAPPC6A, TRAPPC8, TREH, TREML4, TRERF1, TREX1, TRH, TRIB1, TRIB2, TRIB3, TRIM11, TRIM13, TRIM14, TRIM16, TRIM23, TRIM24, TRIM3,
TRIM33, TRIM37, TRIM4, TRIM41, TRIM45, TRIM46, TRIM47, TRIM5, TRIM52, TRIM58, TRIM59, TRIM65, TRIM67, TRIM7, TRIM8, TRIO, TRIOBP, TRIP10, TRIP13, TRIP4, TRIR, TRMO, TRMT112, TRMT2A, TRNP1,
TRPC1, TRPC2, TRPC3, TRPC4, TRPC4AP, TRPM7, TRPT1, TRPV2, TRRAP, TRUB2, TSACC, TSC2, TSC22D2, TSC22D3, TSC22D4, TSEN2, TSEN34, TSEN54, TSFM, TSG101, TSHR, TSKS, TSKU, TSLIG3A, TSLIG3B,
TSLIG3C, TSNAXIP1, TSPAN12, TSPAN14, TSPAN15, TSPAN16, TSPAN17, TSPAN33, TSPAN4, TSPOAP1, TSPYL1, TSPYL6, TSR1, TSSC4, TTC13, TTC14, TTC21B, TTC22, TTC27, TTC3, TTC31, TTC32, TTC33, TTC39A, TTC5,
TTC7A, TTC7B, TTC9B, TTC9C, TTF2, TTLL1, TTLL10, TTLL11, TTLL12, TTLL3, TTLL4, TTPAL, TTYH1, TTYH2, TUBA1B, TUBA1C, TUBB2A, TUBB2B, TUBB3, TUBB4A, TUBB4B, TUBB6, TUBBP5, TUBG1, TUBGCP2,
TUBGCP3, TUBGCP4, TUBGCP5, TUBGCP6, TUFM, TUG1, TULP2, TUT1, TUT4, TWF1, TWF2, TWSG1, TXNDC11, TXNDC12, TXNDC9, TXNL4A, TXNRD1, TXNRD2, TXNRD3, TYMS, TYMSOS, TYRO3, TYW1, TYW1B, TYW2,
TYW3, U2AF1, U2AF1L4, U2AF2, UBA2, UBA6, UBAC1, UBAC2, UBAC2-AS1, UBALD1, UBASH3B, UBB, UBC, UBE2A, UBE2B, UBE2D1, UBE2D4, UBE2E3, UBE2G1, UBE2G2, UBE2J2, UBE2K, UBE2L3, UBE2L6, UBE2O,
UBE2Q1, UBE2Q2P1, UBE2Q2P2, UBE2W, UBE2Z, UBE3A, UBE3C, UBE3D, UBE4B, UBFD1, UBIAD1, UBL7, UBOX5, UBP1, UBQLN1, UBQLN3, UBQLN4, UBR2, UBR3, UBR5, UBR7, UBTD2, UBTF, UBXN1, UBXN10,
UBXN4, UBXN6, UCHL3, UCHL5, UCK2, UCKL1, UFSP1, UGCG, UGP2, UGT1A5, UHMK1, UIMC1, ULBP3, ULK3, ULK4P1, ULK4P2, ULK4P3, UMODL1-AS1, UNC13B, UNC13D, UNC45A, UNC50, UNC5B, UNC5CL, UNC79,
UNKL, UPF1, UPF3A, UPK2, UPK3A, UQCC2, UQCC4, UQCC5, UQCR11, UQCRC1, UQCRH, UQCRQ, URB1, URB1-DT, URGCP, USB1, USF2, USF3, USH1G, USO1, USP12, USP13, USP14, USP15, USP19,
USP2, USP20, USP21, USP22, USP25, USP27X, USP28, USP3, USP31, USP32, USP33, USP38, USP4, USP42, USP43, USP47, USP48, USP53, USP7, USPL1, UST, UTF1, UTP14C, UTP23, UTP25,
UTP3, UTP6, UVSSA, UXS1, VAMP4, VANGL1, VASP, VAT1, VAV1, VAV2, VBP1, VCF1, VCF2, VCL, VCP, VDAC1, VDAC2, VDR, VEGFA, VEGFB, VEZT, VHL, VIPAS39, VIRMA, VKORC1,
VMA22, VN1R2, VNN1, VOPP1, VPS13A, VPS13C, VPS13D, VPS18, VPS25, VPS26A, VPS26B, VPS26C, VPS33A, VPS35, VPS35L, VPS36, VPS37A, VPS37B, VPS37D, VPS41, VPS4A, VPS8, VPS9D1, VRK2, VSIG10L,
VSIR, VSTM2B, VSTM2L, VSTM4, VTA1, VTI1A, VTI1B, VTN, VTRNA1-1, VTRNA1-2, VWA1, VWA5B2, VWDE, WARS1, WARS2, WASF1, WASF2, WASH2P, WASH3P, WASH5P, WASH7P, WASHC5, WASL, WBP2, WBP4,
WDFY2, WDFY3, WDFY3-AS2, WDR18, WDR19, WDR24, WDR25, WDR26, WDR27, WDR3, WDR33, WDR38, WDR41, WDR45, WDR45B, WDR47, WDR54, WDR6, WDR62, WDR70, WDR73, WDR81, WDR82, WDR86, WDR88,
WDR89, WDR91, WFDC10A, WFDC2, WFDC3, WFDC9, WHAMM, WHAMMP2, WHAMMP3, WHRN, WIF1, WIPF2, WIPF3, WIPI2, WNK1, WNT1, WNT10B, WNT11, WNT2B, WNT4, WNT7A, WNT7B, WNT9A, WNT9B, WRAP73,
WRNIP1, WSCD1, WSCD2, WT1, WT1-AS, WWC2, WWC2-AS2, WWOX, XCL1, XIAP, XKR4, XKR8, XKR9, XPO5, XPO7, XPR1, XRCC5, XRN2, XTBD1, XXYLT1, XYLB, YAF2, YARS2, YBEY, YBX3P1,
YDJC, YIF1A, YIPF2, YIPF6, YJU2, YKT6, YLPM1, YME1L1, YOD1, YPEL1, YPEL2, YPEL5, YTHDC2, YTHDF1, YTHDF2, YWHAG, YWHAH, YWHAH-AS1, YY1, ZBBX, ZBED11, ZBTB11, ZBTB16, ZBTB17, ZBTB2,
ZBTB21, ZBTB33, ZBTB34, ZBTB35, ZBTB39, ZBTB4, ZBTB42, ZBTB45, ZBTB47, ZBTB48, ZBTB7B, ZBTB8A, ZC3H10, ZC3H12A, ZC3H12C, ZC3H12D, ZC3H13, ZC3H7A, ZC3H7B, ZC3H8, ZC3HAV1, ZC4H2, ZCCHC17, ZCCHC18, ZCCHC3,
ZCCHC4, ZCCHC8, ZCCHC9, ZCWPW1, ZDHHC1, ZDHHC12, ZDHHC13, ZDHHC14, ZDHHC18, ZDHHC2, ZDHHC22, ZDHHC24, ZDHHC4, ZDHHC5, ZDHHC6, ZDHHC7, ZDHHC8, ZDHHC8BP, ZEB1, ZEB1-AS1, ZEB2, ZEB2-AS1, ZFAND4, ZFAND5, ZFAND6,
ZFAS1, ZFC3H1, ZFP14, ZFP30, ZFP36L1, ZFP36L2, ZFP41, ZFP42, ZFP62, ZFP64, ZFP69B, ZFP91, ZFP91-CNTF, ZFPM1, ZFTA, ZFTRAF1, ZFX, ZFYVE16, ZFYVE28, ZFYVE9, ZGPAT, ZGRF1, ZHX1, ZHX1-C8orf76, ZHX2,
ZIC2, ZKSCAN8, ZMIZ1, ZMYM2, ZMYM3, ZMYM4, ZMYM5, ZMYND10, ZMYND11, ZMYND19, ZNF124, ZNF133, ZNF14, ZNF140, ZNF142, ZNF174, ZNF18, ZNF180, ZNF181, ZNF184, ZNF185, ZNF195, ZNF197, ZNF20, ZNF202,
ZNF212, ZNF219, ZNF22, ZNF22-AS1, ZNF221, ZNF236, ZNF25, ZNF250, ZNF251, ZNF253, ZNF263, ZNF266, ZNF268, ZNF274, ZNF276, ZNF28, ZNF280A, ZNF280B, ZNF280C, ZNF282, ZNF3, ZNF319, ZNF324, ZNF324B, ZNF333,
ZNF337, ZNF34, ZNF341, ZNF343, ZNF346, ZNF354A, ZNF354B, ZNF383, ZNF385A, ZNF396, ZNF398, ZNF416, ZNF417, ZNF425, ZNF436, ZNF436-AS1, ZNF438, ZNF442, ZNF443, ZNF446, ZNF449, ZNF460, ZNF468, ZNF469, ZNF48,
ZNF485, ZNF487, ZNF491, ZNF496, ZNF497, ZNF502, ZNF503, ZNF503-AS1, ZNF503-AS2, ZNF511, ZNF512, ZNF517, ZNF518A, ZNF540, ZNF544, ZNF548, ZNF551, ZNF554, ZNF555, ZNF559, ZNF559-ZNF177, ZNF566, ZNF575, ZNF576, ZNF580,
ZNF582, ZNF584, ZNF585A, ZNF589, ZNF592, ZNF593, ZNF594, ZNF598, ZNF600, ZNF607, ZNF611, ZNF616, ZNF620, ZNF621, ZNF622, ZNF627, ZNF638, ZNF639, ZNF646, ZNF664, ZNF664-RFLNA, ZNF668, ZNF674, ZNF684, ZNF687,
ZNF69, ZNF691, ZNF692, ZNF696, ZNF697, ZNF7, ZNF70, ZNF700, ZNF701, ZNF702P, ZNF703, ZNF706, ZNF717, ZNF74, ZNF740, ZNF746, ZNF747, ZNF75A, ZNF76, ZNF761, ZNF763, ZNF764, ZNF765, ZNF767P, ZNF768,
ZNF772, ZNF775, ZNF777, ZNF778, ZNF783, ZNF786, ZNF787, ZNF788P, ZNF789, ZNF799, ZNF804B, ZNF805, ZNF808, ZNF814, ZNF815P, ZNF821, ZNF823, ZNF833P, ZNF837, ZNF839, ZNF843, ZNFX1, ZNG1C, ZNG1E, ZNG1F,
ZNHIT1, ZNHIT2, ZNHIT6, ZNRD2, ZNRF1, ZNRF2, ZNRF2P1, ZNRF2P2, ZP3, ZPBP, ZRANB2, ZRANB2-AS1, ZRANB3, ZSCAN10, ZSCAN12, ZSCAN2, ZSCAN20, ZSCAN21, ZSCAN25, ZSCAN29, ZSCAN32, ZSCAN5B, ZSWIM8, ZW10, ZXDC,
ZYG11A, ZYX, ZZZ3
